Organism: Homo sapiens
Source: Harmonizome dataset GO Biological Process Annotations 2025
Set type: biological process
Association: gene-biological process associations from curated gene annotations
Measurement: association by literature curation

Genes (21):
- ATP6AP2 (ATPase H+ transporting accessory protein 2)
- ATP6V1A (ATPase H+ transporting V1 subunit A)
- RNASEK (ribonuclease K)
- ATP6V1F (ATPase H+ transporting V1 subunit F)
- VMA22 (vacuolar ATPase assembly factor VMA22)
- CLN5 (CLN5 lysosomal BMP synthase)
- ATP6V0A1 (ATPase H+ transporting V0 subunit a1)
- PPT1 (palmitoyl-protein thioesterase 1)
- GRN (granulin precursor)
- VMA12 (vacuolar ATPase assembly factor VMA12)
- CLN6 (CLN6 transmembrane ER protein)
- ATP6V1H (ATPase H+ transporting V1 subunit H)
- TCIRG1 (T cell immune regulator 1, ATPase H+ transporting V0 subunit a3)
- ATP6V0C (ATPase H+ transporting V0 subunit c)
- ATP6AP1 (ATPase H+ transporting accessory protein 1)
- ATP6V0B (ATPase H+ transporting V0 subunit b)
- TMEM9 (transmembrane protein 9)
- LAMP1 (lysosome associated membrane protein 1)
- LAMP2 (lysosome associated membrane protein 2)
- CLN3 (CLN3 lysosomal/endosomal transmembrane protein, battenin)
- ATP6V1D (ATPase H+ transporting V1 subunit D)

Gene list: lysosomal lumen acidification
Any process that reduces the pH of the lysosomal lumen, measured by the concentration of the hydrogen ion. (Gene Ontology, GO_0007042)
Link: http://amigo.geneontology.org/amigo/term/GO:0007042
